# positive regulation of sterol biosynthetic process

Organism: Homo sapiens
Source: Harmonizome dataset GO Biological Process Annotations 2025
Set type: biological process
Association: gene-biological process associations from curated gene annotations
Measurement: association by literature curation

Genes (13):
ABCG1, FGF1, GNAI1, KPNB1, MAPK1, MBTPS2, PAQR3, PRKAA1, PRKCA, QKI, SCAP, SREBF1, SREBF2

Link: http://amigo.geneontology.org/amigo/term/GO:0106120
